# transdifferentiation (GO:0060290)

Organism: Rattus norvegicus
Source: miEAA, GO Annotations indirect mature

microRNAs (1):
- rno-miR-1-3p
